# folic acid receptor activity

Organism: Bos taurus
Source: Gene Ontology annotations
Aspect: molecular function
Evidence codes: IBA biological aspect of ancestor; ISS sequence or structural similarity

Combining selectively with extracellular folic acid and delivering it into the cell via endocytosis.

Genes annotated directly (1):
- FOLR1 (folate receptor alpha): enables, ISS; IBA

Identifier: GO:0061714
Synonyms: folate receptor activity
Parent terms: is a cargo receptor activity
